Gene set: presumptive telencephalon
Species: Danio rerio
Database: FishEnrichr library Phenotype GeneRIF Predicted zscore
Set type: genes predicted for the term from their co-expression with genes already linked to it

Genes (97):
ewsr1a prdm12b nr2f1a meis1b cyp26c1 alcamb naca dld meis3 cdkn1ca nkx6-2 fgfr2 tbx2b meox1 gli2a col4a5 ackr3b vsx2 six6b tox myf5 dbx1b her12 bhlhe22 yap1
ptch2 fabp7a en2a rps19 wnt5b nkx6-1 col4a6 tfap2a lhx4 s1pr1 foxc1a pou3f2b sp9 nkx2.7 six7 fezf2 znf503 pax6a gbx2 nog1 dlc hoxd4a cxcl12b ascl1b ascl1a
pitx3 otx2b gli2b dlx3b cdx4 lamb1a notch3 zeb2a wls hmx1 serpinh1b neurog1 jam3b gpc4 rax lfng hoxb1a cdon frem1b cdh2 dla olig4 irx4a six3b her2
igf2bp1 isl2a epha4a mdka fus nr2e1 zeb1b her8a arxa sox2 pcdh18b rpl36 sec31a vsx1 pax6b fzd7a col18a1a cldn5a nrarpa smo nr2f2 rpl22
